Set: p2rx7
Species: Danio rerio
Database: FishEnrichr library KEGG 2019
Set type: genes taking part in a curated pathway

Genes (64):
gna15.4, si:dkey-163m14.2, pdgfrb, grin2da, mylk5, gna14, ppp3r1b, mylkb, mylk3, bdkrb1, plcd1b, trhr2, mylk2, grin2ca, trhra, adora2b, si:dkey-163m14.6, gna15.1, plcd3b, atp2b1a, erbb4b, f2r2.2, cysltr1, calml4a, agtr1a,
trhrb, tpcn1, ptger1c, pdgfra, chrna7a, ptger1b, erbb4a, vdac3, phkg1b, agtr1b, cacna1fb, cacna1ha, plcd4a, drd7, ptger1a, prkcab, grin2cb, camk1b, chrna8, lhcgr, plcd3a, gna14a, tpcn2, mcu, p2rx5,
erbb3a, phkg1a, vdac1, vdac2, ppp3r1a, mylka, nos1, plcd1a, erbb3b, cysltr3, grin1b, camk1a, p2rx8, bdkrb2
